Organism: Homo sapiens
Source: miEAA, miRWalk GO mature

microRNAs (126):
hsa-let-7b-5p, hsa-let-7c-5p, hsa-let-7e-5p, hsa-let-7f-5p, hsa-miR-1-3p, hsa-miR-100-5p, hsa-miR-101-3p, hsa-miR-103a-3p, hsa-miR-106a-5p, hsa-miR-106b-3p, hsa-miR-106b-5p, hsa-miR-10a-5p, hsa-miR-122-5p, hsa-miR-1226-3p, hsa-miR-124-3p, hsa-miR-125a-5p, hsa-miR-125b-5p, hsa-miR-128-3p, hsa-miR-130b-3p, hsa-miR-132-3p, hsa-miR-133a-3p, hsa-miR-137-3p, hsa-miR-138-5p, hsa-miR-143-3p, hsa-miR-144-3p,
hsa-miR-145-5p, hsa-miR-146a-5p, hsa-miR-146b-5p, hsa-miR-148b-3p, hsa-miR-149-5p, hsa-miR-153-3p, hsa-miR-155-5p, hsa-miR-15b-5p, hsa-miR-16-5p, hsa-miR-17-3p, hsa-miR-17-5p, hsa-miR-181a-5p, hsa-miR-181b-5p, hsa-miR-183-5p, hsa-miR-185-5p, hsa-miR-186-5p, hsa-miR-18a-3p, hsa-miR-18a-5p, hsa-miR-192-5p, hsa-miR-193a-3p, hsa-miR-193b-3p, hsa-miR-196a-5p, hsa-miR-197-3p, hsa-miR-199a-5p, hsa-miR-199b-5p,
hsa-miR-19a-3p, hsa-miR-19b-1-5p, hsa-miR-19b-3p, hsa-miR-200a-3p, hsa-miR-200c-3p, hsa-miR-205-5p, hsa-miR-20a-5p, hsa-miR-21-5p, hsa-miR-210-3p, hsa-miR-214-3p, hsa-miR-215-5p, hsa-miR-218-5p, hsa-miR-22-3p, hsa-miR-221-3p, hsa-miR-222-3p, hsa-miR-23a-3p, hsa-miR-23b-3p, hsa-miR-24-3p, hsa-miR-25-3p, hsa-miR-26a-2-3p, hsa-miR-26a-5p, hsa-miR-26b-5p, hsa-miR-29a-3p, hsa-miR-29b-3p, hsa-miR-29c-3p,
hsa-miR-30a-5p, hsa-miR-30b-5p, hsa-miR-30c-5p, hsa-mir-31, hsa-miR-31-3p, hsa-miR-31-5p, hsa-miR-3187-3p, hsa-miR-32-5p, hsa-miR-320a-3p, hsa-miR-320c, hsa-miR-324-3p, hsa-miR-324-5p, hsa-miR-331-3p, hsa-miR-335-5p, hsa-miR-339-5p, hsa-miR-340-5p, hsa-miR-34a-5p, hsa-miR-34b-5p, hsa-miR-34c-5p, hsa-miR-373-3p, hsa-miR-374b-5p, hsa-miR-375-3p, hsa-miR-378a-3p, hsa-miR-409-3p, hsa-miR-421,
hsa-miR-423-3p, hsa-miR-423-5p, hsa-miR-424-5p, hsa-miR-483-3p, hsa-miR-484, hsa-miR-497-5p, hsa-miR-505-3p, hsa-miR-532-3p, hsa-miR-562, hsa-miR-590-3p, hsa-miR-595, hsa-miR-598-3p, hsa-miR-615-3p, hsa-miR-652-3p, hsa-miR-7-5p, hsa-miR-744-5p, hsa-miR-766-3p, hsa-miR-769-3p, hsa-miR-877-3p, hsa-miR-877-5p, hsa-miR-9-5p, hsa-miR-92a-3p, hsa-miR-92b-3p, hsa-miR-93-3p, hsa-miR-93-5p,
hsa-miR-935

microRNA set: GO0005938 cell cortex
